Organism: Bos taurus
Source: Gene Ontology annotations
Aspect: biological process
Evidence codes: IBA biological aspect of ancestor; IEA electronic annotation; ISS sequence or structural similarity

Genes annotated directly (8):
- UBE3C (ubiquitin protein ligase E3C): involved in, IEA
- UBE2S (ubiquitin conjugating enzyme E2 S): involved in, ISS
- UBE2T (ubiquitin conjugating enzyme E2 T): involved in, ISS
- RNF126 (ring finger protein 126): involved in, ISS
- RNF167 (ring finger protein 167): involved in, IEA
- UBE2D4 (ubiquitin conjugating enzyme E2 D4): involved in, IEA
- TRIM10 (tripartite motif containing 10): involved in, IEA; ISS
- RNF186 (ring finger protein 186): involved in, IEA; ISS; IBA

GO term: protein K29-linked ubiquitination
A protein ubiquitination process in which a polymer of ubiquitin, formed by linkages between lysine residues at position 29 of the ubiquitin monomers, is added to a protein. K29-linked ubiquitination targets the substrate protein for degradation.
Identifier: GO:0035519
Synonyms: protein K29-linked polyubiquitination
Parent terms: is a protein polyubiquitination
